# FOSB human tf ARCHS4 coexpression

Organism: Homo sapiens
Source: Enrichr library ARCHS4 TFs Coexp
Set type: genes whose expression correlates most with the named gene across public RNA-seq samples
Resource: http://amp.pharm.mssm.edu/archs4

Genes (299):
MAN2C1, MED13L, HLA-DMB, CEBPD, PDE4B, MLXIP, CH507-42P11.8, MYO9B, HLA-DQB1, SUN2, PPP1R15B, STX11, RREB1, CYTH1, AKNA, ZNF276, ZAP70, RUNX3, GNA13, PLK3, WIPF1, CD6, EGR3, SF1, ARRDC2,
MCL1, IER5, DGKZ, PPTC7, SPATA13, MAN2B1, OTUD1, CHMP1B, WDFY4, SIK1, RP11-437B10.1, EPAS1, JOSD1, DUSP2, ATG2A, MICAL1, MS4A4E, SMAD7, EVL, KLF13, CACNA2D4, FUT4, KDM6B, PRDM2, INPP5D,
NPIPB5, FBRS, JUNB, HLA-DPA1, CD4, LRRFIP1, ETS2, ARHGAP45, HIPK1, ARL4C, ARHGAP4, RASSF5, GPRIN3, NLRC5, DENND3, ZNF331, UBA7, AL034550.1, TRIB1, YPEL5, SRRM2, ACCS, CLASRP, DUSP10, PLCB2,
AOAH, IER2, KLF4, PRKCH, SLC25A25, RP11-1212A22.1, PSTPIP1, JMJD7-PLA2G4B, NRROS, DEF6, ATP11A, GADD45B, DNM2, CTD-2207O23.3, FES, AC093162.5, SRGN, ATF3, TEP1, TRAPPC10, RNASE3, PER1, FOSL2, HECA, NFKBIA,
CD302, PPP1R15A, BCL3, SFTPC, LTK, NR4A3, CLK1, FOS, ABCA7, FMO2, DENND1C, IRS2, ATP2A3, MBNL1, ITSN2, EMB, ZFP36L1, LDLRAD4, P2RX1, PCSK7, IQCN, DDX3X, NLRP3, JUN, GAB2,
ITPRIP, CICP14, RP11-488L18.4, HDAC10, SRF, TRABD, ZFAND5, NCOR2, BRD2, MEF2D, GOLGA8N, HECTD4, TREM1, ITGAL, NXF1, MAN2A2, ZZEF1, ANKRD13D, ACAP1, ADGRE5, KDM2A, AP000347.2, RUNX1, GRK2, KDM5D,
NBEAL2, EML3, OSBPL5, NLRC3, FMNL1, SRSF5, CCDC88C, PKD1P1, PNRC1, H1-10, GZF1, SFMBT2, CD83, DUSP1, KLK4, PTPRE, MYO1G, DOCK2, DENND4B, SGK1, RALGDS, TTC7A, NFKBIZ, NR4A1, LTF,
GRAMD4, TSC22D3, TNS1, CBX4, TYK2, SYNE3, AGER, RCSD1, RELT, NR4A2, IL10RA, ADCY7, AFF1, LCP2, RHOB, SMARCA2, ARID5A, JMJD1C, KLF9, BTG2, GPCPD1, MYLIP, CIITA, EHBP1L1, FAM53B,
MLLT6, CSRNP1, FBRSL1, MAP3K8, CARD9, TTLL3, KLF10, ETV3, C17orf107, REXO1, RGCC, CTSG, AHNAK, RAB11FIP1, RAPGEF1, HLA-DPB1, THBD, HBEGF, ZFP36, SETD1B, TIPARP, SOCS3, IRAK3, ERN1, PHF12,
ANO7, ITGA4, GPR183, KMT2D, ARHGEF1, BAHCC1, PARVG, SFTPA1, PRAM1, BTG1, RAB44, ELF1, RGS1, TAGAP, RASGRP2, DNAH1, IRF2BP2, SH2B3, MYADM, ATXN7, MYO18A, AKAP13, LRCH4, TNFAIP3, PIK3R1,
ZC3H12A, TAMALIN, USP36, MYO15B, PKD1P5, NFATC2, CXCR4, SH3TC1, NCKAP1L, RNF166, AKAP17A, LENG8, RASAL3, CCDC88B, TSPOAP1, HOXA5, CHD2, TACC1, AHR, LYZ, TNRC18, ATXN1L, EP300, TMC8, CREBBP,
ICOSLG, DDX3Y, KLF2, ADGRF5, EGR1, MIDN, CDK9, AVPR2, RP11-958N24.1, TUBGCP6, STK17B, KCNAB2, C11orf21, KLF6, BHLHE40, OSM, CHD3, PLEKHM1P1, RNF44, ENGASE, DOCK8, ESYT2, WASH5P, RNASE2
